# PMC6920240-109 2019 1852 MOESM2 ESM.xlsx-B- TF In PKD Sig enrichment-Transcription Factors TFs Present In PKD Signature And On ChEA 2016 Database PRKD1

Organism: Homo sapiens
Source: Enrichr library Rummagene kinases
Set type: gene sets mined from supplementary tables of open-access papers
Resource: https://rummagene.com/

Genes (10):
RUNX1, STAT3, ESR1, GATA2, KLF5, CEBPB, CEBPD, EGR1, ETS2, FOXM1

Study: PMC6920240
